Organism: Gallus gallus
Source: miEAA, KEGG mature

microRNAs (1):
- gga-miR-1690-5p

microRNA set: Tyrosine metabolism
